# spermatogenic failure 103

Organism: Homo sapiens
Source: Alliance of Genome Resources disease annotations
Evidence codes: IAGP association of genotype and phenotype

A spermatogenic failure that is characterized by male infertility due to nonobstructive azoospermia resulting from meiotic arrest and that has material basis in homozygous or compound heterozygous mutation in the MEI1 gene on chromosome 22q13.

Associated genes (1):
- MEI1 (meiotic double-stranded break formation protein 1): implicated, IAGP

Identifier: DOID:0081470
Parent terms: is a autosomal dominant disease; is a spermatogenic failure
